Organism: Mus musculus
Source: miEAA, GO Annotations indirect mature

microRNAs (6):
mmu-miR-1896, mmu-miR-3064-5p, mmu-miR-3470b, mmu-miR-3113-5p, mmu-miR-3087-3p, mmu-miR-3085-3p

microRNA set: regulation of ferrochelatase activity (GO:0010722)
